Relations of Homo sapiens RPL23 in MSigDB transcription factor motif sets, through Pathway Commons

RPL23 has its expression controlled by ATF2; ETS2; FOXO4; IRF1; JUN; MAFG; NFE2L1; SOX5.